Gene set: PMC5815852-elife-30842-fig2-data2.xls-up To 30 Mg kg-Unnamed 1
Species: Homo sapiens
Database: Enrichr library Rummagene signatures
Study: PMC5815852
Set type: gene sets mined from supplementary tables of open-access papers
Resource: https://rummagene.com/

Labelled up (19):
SULT1A4, SBK1, TTC39C, BCKDHB, MT1X, EGR1, SULT1A2, MT2A, SAA4, UPP2, SULT1A1, PARP16, RETREG1, NOX4, FOS, PPTC7, TPMT, SULT1A3, CYP7A1
